Gene list: {asthma}
Species: Homo sapiens
Database: Harmonizome dataset OMIM Gene-Disease Associations
Description: A chronic respiratory disease manifested as difficulty breathing due to the narrowing of bronchial passageways.. Tendency of the smooth muscle of the tracheobronchial tree to contract more intensely in response to a given stimulus than it does in the response seen in normal individuals. This condition is present in virtually all symptomatic patients with asthma. The most prominent manifestation of this smooth muscle contraction is a decrease in airway caliber that can be readily measured in the pulmonary function laboratory.|A form of bronchial disorder with three distinct components: airway hyper-responsiveness (RESPIRATORY HYPERSENSITIVITY), airway INFLAMMATION, and intermittent AIRWAY OBSTRUCTION. It is characterized by spasmodic contraction of airway smooth muscle, WHEEZING, and dyspnea (DYSPNEA, PAROXYSMAL).|A bronchial disease that is characterized by chronic inflammation and narrowing of the airways, which is caused by a combination of environmental and genetic factors resulting in recurring periods of wheezing (a whistling sound while breathing), chest tightness, shortness of breath, mucus production and coughing. The symptoms appear due to a variety of triggers such as allergens, irritants, respiratory infections, weather changes, excercise, stress, reflux disease, medications, foods and emotional anxiety. (Experimental Factor Ontology, EFO_0000270)
Link: http://www.omim.org/entry/600807
Set type: phenotype
Association: gene-phenotype associations by literature evidence for phenotype-causing gene mutations
Measurement: association by literature curation

Genes (1):
- PHF11 (PHD finger protein 11)
